Organism: Homo sapiens
Source: Gene Ontology annotations
Aspect: biological process
Evidence codes: IMP mutant phenotype

Genes annotated directly (1):
- SVBP (small vasohibin binding protein): involved in, IMP PMID:31171830; IMP PMID:31235910; IMP PMID:31235911; IMP PMID:31270470

Further genes annotated to more specific terms (3):
- TIMP1
- MMP2
- TIMP2

GO term: regulation of metallopeptidase activity
Any process that modulates the frequency, rate or extent of metallopeptidase activity.
Identifier: GO:1905048
Parent terms: is a regulation of peptidase activity
Child terms with annotated genes: negative regulation of metallopeptidase activity (3)
